# PD147997

Organism: Homo sapiens
Source: Probes & Drugs

Targets (16):
- CASP6 (caspase 6): biochemical pActivity 5.71
- MAPT (microtubule associated protein tau): biochemical pActivity 4.9
- SENP6 (SUMO specific peptidase 6): biochemical pActivity 5.31
- CASP3 (caspase 3): biochemical pActivity 4.94
- TGR: biochemical pActivity 4.55
- SENP8 (SUMO peptidase family member, NEDD8 specific): biochemical pActivity 5.42
- POLB (DNA polymerase beta): biochemical pActivity 5.15
- L3MBTL1 (L3MBTL histone methyl-lysine binding protein 1): biochemical pActivity 4.9
- CASP8 (caspase 8): biochemical pActivity 4.66
- CASP9 (caspase 9): biochemical pActivity 4.63
- ALDH1A1 (aldehyde dehydrogenase 1 family member A1): biochemical pActivity 5.0
- CASP7 (caspase 7): cellular pActivity 4.79
- RORC (RAR related orphan receptor C): biochemical pActivity 4.65
- SENP7 (SUMO specific peptidase 7): biochemical pActivity 5.13
- HSP90AA1 (heat shock protein 90 alpha family class A member 1): biochemical pActivity 5.21
- PF3D7_1443900: biochemical pActivity 5.52
